FBXL14 (Homo sapiens): relations recorded in curated interaction databases

FBXL14 interacts with AAGAB (IntAct/BioGRID) [PMID 28514442, 33961781]; AARSD1 (IntAct) [PMID 25036637]; CDCP1 (BioGRID) [PMID 29973690]; COPS2 (IntAct/BioGRID) [PMID 28514442, 33961781]; COPS3 (IntAct/BioGRID) [PMID 28514442, 33961781]; COPS5 (IntAct/BioGRID) [PMID 21145461, 33961781]; COPS6 (IntAct/BioGRID) [PMID 21145461, 28514442, 33961781]; COPS7A (IntAct/BioGRID) [PMID 28514442, 33961781]; CRYZL1 (IntAct/BioGRID) [PMID 28514442, 33961781]; CUL1 (IntAct/BioGRID) [PMID 21145461, 28514442, 29103612, 33961781]; DAAM1 (IntAct/BioGRID) [PMID 28514442, 33961781]; DAPK1 (IntAct/BioGRID) [PMID 29513927]; DICER1 (IntAct/BioGRID) [PMID 24035498, 28514442, 33961781]; FEM1A (BioGRID) [PMID 33961781]; FKBP5 (IntAct) [PMID 25036637]; FSTL1 (IntAct/BioGRID) [PMID 28514442]; GNB2 (IntAct/BioGRID) [PMID 28514442]; GPS1 (IntAct/BioGRID) [PMID 28514442, 33961781]; HES1 (BioGRID) [PMID 29070679]; HSP90AA1 (BioGRID) [PMID 22939624]; HSP90AB1 (IntAct) [PMID 22939624]; ITPR1 (IntAct/BioGRID) [PMID 28514442, 33961781]; LRRK1 (BioGRID) [PMID 29513927]; MTA3 (IntAct) [PMID 26028330]; PPM1A (IntAct/BioGRID) [PMID 28514442, 33961781].
FBXL14 interacts with PPP1R21 (IntAct/BioGRID) [PMID 28514442, 33961781]; PTGES3L-AARSD1 (IntAct) [PMID 25036637]; RBX1 (BioGRID) [PMID 33504946]; SEC11A (BioGRID) [PMID 33961781]; SEC11C (IntAct/BioGRID) [PMID 28514442, 33961781]; SKP1 (IntAct/BioGRID) [PMID 27705803, 28514442, 32296183, 33961781]; SNAI1 (IntAct/BioGRID) [PMID 19955572, 25203322, 29601127, 31311807]; SPCS1 (BioGRID) [PMID 33961781]; SPCS2 (IntAct/BioGRID) [PMID 28514442, 33961781]; STK11 (BioGRID) [PMID 29601127]; STYX (IntAct/BioGRID) [PMID 27880917]; SUGT1 (IntAct/BioGRID) [PMID 25036637, 28514442, 33961781]; TLE1 (BioGRID) [PMID 33961781]; TOP3B (BioGRID) [PMID 35748872]; TTC9C (IntAct/BioGRID) [PMID 28514442, 33961781]; VIRMA (BioGRID) [PMID 29507755].
FBXL14 is in a complex with CUL1 (IntAct) [PMID 11961546, 14681455, 15520277, 33234069, 34445249, 36372232]; RBX1 (IntAct) [PMID 11961546, 14681455, 15520277, 33234069, 34445249, 36372232]; SKP1 (IntAct) [PMID 11961546, 14681455, 15520277, 33234069, 34445249, 36372232].